Organism: Caenorhabditis elegans
Source: WormEnrichr library GO Biological Process 2018
Set type: genes annotated to a Gene Ontology biological process

Genes (40):
- abt-1 (ABC transporter domain-containing protein)
- C05C10.2 (DNA2/NAM7 helicase-like C-terminal domain-containing protein;putative ATP-dependent helicase C05C10.2)
- csr-1 (Piwi domain-containing protein)
- drh-1 (Helicase ATP-binding domain-containing protein;RNA helicase)
- drh-3 (Helicase ATP-binding domain-containing protein)
- ego-1 (RNA-directed RNA polymerase)
- eif-6 (Eukaryotic translation initiation factor 6)
- ergo-1 (Piwi domain-containing protein;Piwi-like protein ergo-1)
- eri-1 (3'-5' exonuclease eri-1)
- eri-7 (Enhanced RNAI (RNA interference))
- gfl-1 (YEATS domain-containing protein)
- haf-2 (ABC-type antigen peptide transporter)
- haf-6 (ABC transporter ATP-binding protein;Mitochondrial potassium channel ATP-binding subunit)
- haf-9 (ABC-type antigen peptide transporter)
- hrde-1 (Argonaute protein hrde-1)
- hzl-1 (DNA2/NAM7 helicase-like C-terminal domain-containing protein)
- mrp-1 (ABC-type glutathione-S-conjugate transporter)
- mut-14 (RNA helicase)
- mut-16 (MUTator)
- mut-7 (Exonuclease mut-7)
- nrde-1 (Dynein regulatory complex subunit 7;SWIM-type domain-containing protein)
- nrde-2 (Nuclear exosome regulator NRDE2)
- nrde-3 (Nuclear RNAi defective-3 protein)
- nrde-4 (ANK_REP_REGION domain-containing protein)
- pgp-11 (P-GlycoProtein related)
- pgp-4 (P-GlycoProtein related)
- rde-1 (Piwi domain-containing protein)
- rde-2 (CABIT domain-containing protein;SH2 domain-containing protein)
- rde-3 (PAP-associated domain-containing protein)
- rde-4 (DRBM domain-containing protein)
- sid-1 (Systemic RNA interference defective protein 1)
- sid-2 (Systemic RNA interference defective protein 2)
- sid-3 (Tyrosine-protein kinase sid-3)
- sid-5 (Systemic RNA interference defective protein 5)
- smg-2 (Regulator of nonsense transcripts 1)
- smg-5 (PIN domain-containing protein)
- smg-6 (PIN domain-containing protein;PINc domain-containing protein)
- tsn-1 (Staphylococcal nuclease domain-containing protein 1)
- wht-1 (ABC transporter ATP-binding protein/permease wht-1)
- zfp-1 (Zinc finger protein zfp-1)

Gene set: posttranscriptional gene silencing by RNA (GO:0035194)
